Organism: Homo sapiens
Source: Harmonizome dataset TargetScan Predicted Nonconserved microRNA Targets
Set type: microRNA
Association: target gene-microRNA associations predicted using nonconserved miRNA seed sequences
Measurement: association by computational motif search

Genes (613):
CHDH, ENPP6, PDILT, CCDC14, PHTF2, MMP28, PCID2, MTHFD2, ADGRF1, DNMT3A, CEP44, CLK4, RBM14, LRP3, PPIP5K2, SETDB2, IL1RAPL2, SLC27A2, ACO1, CCDC47, TMEM70, DISC1, IGF2BP3, JADE1, ITGBL1,
RTN4IP1, MRPL32, MAN2A1, HHIP, CTSE, GRIK1, RASEF, CETN3, TAF12, CRIPTO, CNMD, STX2, MAGI3, COG5, PF4V1, LCT, TSNAX, MRPL15, LRCH1, SLC16A10, ZNF850, DRC4, MLIP, CYP51A1, CYB5D1,
ACTR10, TMEM167A, RANBP3L, MRPL14, LSS, NAXD, PFKFB2, KCNIP4, AFG2A, EEF1AKMT3, RAB20, CTBS, SRSF8, SPOP, CFAP68, PNPLA8, STK10, TPP2, TRAFD1, CCER1, NUP210L, STAMBPL1, CAST, KIF13A, RALYL,
TMEM45A, PKP2, CASP14, NSD2, LRRC47, GCSAM, OR2H1, LYPLA1, H2BW2, RBMS3, ABCA12, THEMIS, CEP43, TMPPE, AGO2, MS4A6A, ATOH8, VPS41, GJA3, RGS13, ATP5MG, MYO1D, ENPEP, RNFT1, FAM133A,
GULP1, DDX21, FANCF, OR2C3, PLPBP, SH3PXD2A, ACTN2, TRPC5, NUDT4, SLC2A5, ADAM21, SLC39A3, ARHGEF7, ESCO2, PARG, MSTN, CCT5, CEP41, TMPO, GOLGA6C, IGDCC4, RRAS2, COL4A6, FBXO38, MRS2,
CEP162, KRT26, ASB9, PCDH7, XAGE5, SHISA3, NIPA1, CCDC169, TMEM220, EGLN3, IFNLR1, ZNHIT6, UGT3A2, EEF2, VCF2, PLAAT5, PLEKHA5, FNDC1, ICAM1, PIWIL3, ZFP36, CSNK1G3, DICER1, FGF3, GJD3,
TOR2A, LRRC10, KDM4E, RAD18, GTF3C4, HTR1E, ADAT2, NUDCD1, VMA22, TRIM45, NFKBIB, C10orf53, TMPRSS11B, THBD, DSCC1, YIPF2, SRP19, SLU7, PPM1E, SCD5, COL14A1, DAP, ODR4, DEFB106B, DEFB106A,
DNAI4, MXRA7, PRND, TAP2, CCDC17, FABP3, SPRY3, SNRNP48, RAD21, HOXC13, MRPS7, TRHDE, EFEMP1, GHITM, SLC2A1, HNRNPAB, ERRFI1, GPR161, RECQL, PPM1K, FAM217A, DGKB, RTL8B, MS4A3, UGT2B15,
ZBTB22, ZNF563, ZNF620, PSME4, CDKN2AIP, RAB38, DNM1L, ANKMY2, SLC22A12, USH1C, GATD3, BTN2A2, SMIM7, CR1, PPP2R2A, GSTM4, TMTC1, MAGEB16, SPACA1, DEUP1, TNFRSF19, EPPIN, WDR35, MED13, PARP12,
CDA, CYP1B1, KLRC4, STK17A, CDKAL1, GLE1, SEC24D, SNTB1, TMEM8B, HMX2, MED28, IL23R, FGD5, RPS6KA5, AIRIM, SRP9, MRPL19, N4BP2L2, PF4, ABT1, ARHGAP45, ERP29, SPAST, TMEM196, AHNAK2,
GPR158, RUFY2, ARHGEF38, KYAT3, FAM76A, TLE5, MMP1, UGT2B17, GPATCH2, MAL, CCSAP, RCAN2, ATP7A, DRD1, CHST11, MAP7, DCTN5, RPA1, RLIG1, MAST4, RASAL2, PNN, DHX9, TRMT13, ERO1B,
MRAS, SLC39A14, ATP8B1, NEMP1, DENND1A, CYP4F2, CYP4F3, ZNF700, SPATA2, A1CF, TNFSF10, CDC6, STXBP2, LMCD1, MTM1, ALG2, PIK3C2B, ESPNL, ZC3HAV1L, RUNDC1, POLR1F, TPP1, ECI2, TAF5, DCN,
CAPRIN1, LPIN2, DHRSX, CCDC137, CA8, FCER1A, CYBB, ACADM, MID1, TEX12, INTS6L, MYRF, URB1, CIBAR2, USP3, TECPR2, SELENOP, UQCRC2, ZNF611, PRELID3B, XK, IFNGR2, CPEB4, TSC22D1, KIF27,
AJAP1, ANKRD6, PPM1L, ZC2HC1A, AKIRIN2, ACOX1, MGAT2, ENDOU, C1QTNF9, LRIT3, POU3F2, SLAMF7, SKP1, SESN2, HINT1, DNAJB14, NCK1, TENM1, CLNS1A, DNAJB4, CYP7B1, NOVA1, BBS1, CLEC4D, NAA20,
STAT1, ZNF112, PAQR3, STAU1, CD4, TMOD3, PAIP1, SDHC, MARCHF5, LMO7, CCBE1, CD8A, AK7, AANAT, MTMR6, SLC38A10, PDZD8, ADGRE2, CD300LB, PPP1R21, AHNAK, ZIK1, ZNF555, RFX3, PTCHD4,
LOX, SPTY2D1, ASB4, KHDRBS3, GPR4, BRWD1, IGSF21, CXCL5, MISO1, CEMIP2, IL20RA, KIR2DL5A, SIX3, H2BW1, ANO5, OR51E2, GEM, KDM4C, TOR1AIP2, TMEM245, DPY19L1, EMILIN2, CCDC91, NETO1, CXCL13,
RLIM, BMF, SEPTIN14, IVNS1ABP, PELI2, VIT, UBE2QL1, SCML1, NRP2, SLC30A5, WDHD1, ZSCAN2, ICMT, IRX4, FBXO9, ZNF57, UBE2A, EPHA3, PRKAR1A, BET1, IGF2R, NIPAL4, NKTR, PDP1, PRP4K,
MME, PTGDR, P4HA3, CHRM1, ZNF300, ADCY6, SIGLEC14, ZC3H8, LPCAT2, MKLN1, MTFR1, FAM169A, EPHB4, ITGAM, RPEL1, RPE, TAF2, BAG5, UBR1, YAF2, MFN1, GABRB2, TMPRSS11BNL, ZBED2, SGK2,
IDE, RGS22, PPIL4, B3GNT3, RNF44, CLBA1, PTPN20, C6orf62, PGR, KIR2DL5B, NLGN4Y, SLC60A2, ZMYM4, ZFAND6, GTF2B, LRAT, DCAF5, SEMA6C, DCDC1, KXD1, CAPN6, WDR6, GSTCD, NUTM2D, FCHO2,
MAPRE3, NCOA1, SYT1, JCAD, YBX3, DMRTA1, CRCP, UBXN10, CMTM4, ERMAP, CNTLN, P2RY12, ADARB2, MTCP1, GABRB1, KPRP, SLC13A3, MR1, PPM1A, EPHA8, LRRC7, ARHGAP24, YWHAG, CSN2, LAIR1,
NDRG4, SLC25A24, NUDT7, CDH3, LRRC2, TCF3, PAPPA2, E2F1, GFI1, SPDEF, BLOC1S5, MC2R, MCU, IPO11, AFF1, ZNF396, BMP8A, ZKSCAN5, TMCO2, VPS36, ZFAND4, MYCL, CEP120, TEX15, DDC,
ZNF596, CRP, PKD1L1, TRDN, MTCH2, RAD9A, STOML1, ST6GAL1, OR2B3, RSF1, ZNF551, CEP68, GMCL1, NCOA4, COX5B, CCM2L, HGSNAT, GFOD1, HBS1L, KIFC2, CLINT1, CCNA2, HECA, ZNF799, TRIM44,
CLASP2, UBASH3A, EMC4, VPS4B, SLC10A1, PCDHB13, HRK, ZMPSTE24, GRIA3, VCF1, RAP1B, PALMD, OPCML, RORA, PIP4K2C, PRKN, HCFC2, FAN1, SERPINB13, TBC1D14, GRTP1, HOMEZ, IGFBP4, FAM114A2, ZNF365,
SREK1, CCDC69, MMUT, MPZL1, GBP6, LHFPL6, VEZT, TBX19, LTBP1, CDKN2D, LRTOMT, BBS10, GATM, NOL8, ZNF443, MS4A1, UBASH3B, MAP6D1, AARSD1, PRAF2, PLPPR2, SLC35A3, UBE3A, HES4, FAM219A,
POR, RYR3, CLTRN, RCN1, SUSD6, PARN, RHOJ, ANKRD34C, SLC4A5, DNLZ, SERPINI1, CNPY1, TCEAL8

Gene list: hsa-miR-875-3p
Link: http://www.targetscan.org/cgi-bin/targetscan/vert_70/targetscan.cgi?mirg=hsa-miR-875-3p
